L-2-hydroxyglutaric acidemia
Homo sapiens, Human Phenotype Ontology gene annotations

Identifier: HP:0040147
Parent terms: is a Dicarboxylic acidemia

Genes with this phenotype in their diseases (1):
- L2HGDH (L-2-hydroxyglutarate dehydrogenase): L-2-hydroxyglutaric aciduria (OMIM:236792)
